Prostate_Floryk05_95genes
Homo sapiens, GeneSigDB

SuppTable 2. Common up-regulated genes expressed at 72 h of TB and MPA treatment

Tissue: Prostate
Study organism: Human
Platform: affy_U133Plus2
Source paper: PMID 16357169, SuppTable21

Genes (81):
LAMB2, MYH14, TP53INP1, RND3, GLCCI1, NDRG1, CAMK2N1, SAMD4A, MVP, TPCN1, FTH1, KLK12, TUBA1A, ZFYVE1, BEX4, GOSR2, PRSS22, TBC1D3F, NEDD9, SERPINE1, APLP1, PDP1, OAS1, IRF9, IFITM1,
DUSP10, NFKBIZ, MX1, TUBB2B, JDP2, SESN2, NTN4, VIM, ATP8B2, AMOTL2, CTH, P4HA2, LCN2, PPP1R12C, LAMB3, ZNF83, KIF5C, SLC6A16, TECTA, COXFA4L3, ABCC3, FN1, NUPR1, BMP2, L1CAM,
F11R, HLA-E, CAPN13, GDF15, FADS3, KRT34, ELF3, MGAT4A, COL6A1, HLA-B, RAB3B, UGCG, PLEKHB1, GABBR1, PI3, PIM1, KRT75, MICAL1, TGOLN2, GAD1, TNFAIP2, GOLGA8A, KYNU, S100A8, TMEM132A,
MAP1B, ZNF432, IFI27, KIFC2, C3, LGALS3BP
